Organism: Dictyostelium discoideum
Source: Gene Ontology annotations
Aspect: biological process
Evidence codes: IMP mutant phenotype

Genes annotated directly (1):
- lvsA (BEACH domain-containing protein): acts upstream of or within, IMP PMID:22323285

GO term: contractile vacuole dissociation from plasma membrane
The dissociation of the contractile vacuole after discharge, from the plasma membrane. This interaction is mediated by detethering factors that initiate the process of tubulation and fragmentation of the empty contractile vacuole bladder, which is then reincorporated into the CV network.
Identifier: GO:0140026
Synonyms: contractile vacuole detethering from plasma membrane
Parent terms: is a vesicle-mediated transport
